ischemia
Homo sapiens, Harmonizome dataset GeneRIF Biological Term Annotations

A hypoperfusion of the BLOOD through an organ or tissue caused by a PATHOLOGIC CONSTRICTION or obstruction of its BLOOD VESSELS, or an absence of BLOOD CIRCULATION. (Experimental Factor Ontology, EFO_0000556)

Set type: biological term
Association: gene-biological term associations from literature-supported statements describing functions of genes
Measurement: association by literature curation

Genes (243):
ABCC8 ACE ADAMTS13 ADCYAP1 ADIPOQ ADM ADORA1 ADORA2A ADORA2B ADORA3 ADRA2B ADRB1 ADRB2 AGER AGT AGTR1 AGTR2 AHSG AIFM1 AIMP1 AKR1B1 ALB ANGPT1 ANGPT2 ANGPTL4
ANXA5 ANXA7 APEX1 APLN APOA1 APOB APOE APOM APP AQP4 ARG1 ASIC1 ASIC3 ATP2A2 AXL BCL2 BCL2L1 BMX C3 C5 CALCA CALM2 CARTPT CASP3 CAT
CBS CCL2 CCL3 CCR2 CD40 CD40LG CD47 CDKN1A CDKN2A CFH CHGA CHI3L1 CKM CLU CNR1 COL1A1 CREB1 CRP CSF3 CSN3 CST3 CXADR CXCL12 CXCL8 CXCR4
CYGB CYP11B2 CYP2E1 DDIT3 DLG4 E2F3 EDN1 EEF1A1 EGLN1 EPHX2 EPO ESRRA ESRRG F2 F3 F5 FABP3 FABP4 FAS FASLG FGF1 FKBP1B FYN GABPB1 GAS6
GCK GCKR GGA3 GJA1 GP6 GPT GRIN3A GRM1 HAMP HGF HIF1A HMGB1 HRH1 HRH2 HRH3 HSPA1A HSPA4 HSPA5 HSPB1 HSPD1 HSPE1 ICAM1 IGF1R IL10 IL12A
IL32 IL6 IRF2BP2 ITGAV ITLN1 JAK2 KCNH2 KCNK10 KCNK2 KDR KIT KITLG KLK1 LCN2 LDHA LEP LGMN MAG MAP3K14 MAP3K8 MAPK14 MAPT MBL2 MDK MFGE8
MIR16-1 MIR210 MMP14 MMP2 MMP9 MTHFR NAMPT NCAM1 NDUFA13 NES NFKB1 NGFR NOS2 NOS3 NOTCH1 NOTCH3 NPPB NRG1 NRP1 NT5E OTUD7B P2RX5 PANX1 PARP1 PER2
PGF PLA2G6 PLAT PNOC PON1 PON2 PPARA PPARG PRKCD PRNP PROZ PTBP1 PTGS2 PTPRO RELA REST RETN RPL13A RUNX1 S100A1 S100B SCN5A SCN8A SCUBE1 SELE
SERPINA3 SERPIND1 SERPINE1 SHH SIRPA SIRT1 SLC11A2 SLC1A1 SLC1A2 SLC29A1 SLC29A4 SLC5A1 SLC6A4 SLC8A1 SLC9A1 SOD1 SOD2 SP1 STAT3 STK11 TAC1 TF TGFB1 THBD THBS1
TLR2 TLR4 TNC TNFRSF10B TNFRSF11B TNFRSF1A TNNI3 TNNT2 TRAF6 TREM1 TRPC5 TXN TYMP VEGFA VEGFB VHL XDH XRCC1
